microRNA set: Schwann cell proliferation (GO:0014010)
Species: Homo sapiens
Database: miEAA, GO Annotations indirect mature

microRNAs (99):
- hsa-miR-301b-3p
- hsa-miR-658
- hsa-miR-612
- hsa-miR-542-3p
- hsa-miR-5001-5p
- hsa-miR-125b-5p
- hsa-miR-3148
- hsa-miR-6510-5p
- hsa-miR-4722-5p
- hsa-miR-3666
- hsa-miR-4498
- hsa-miR-4319
- hsa-miR-1207-5p
- hsa-miR-4668-5p
- hsa-miR-6770-5p
- hsa-miR-6085
- hsa-miR-7113-3p
- hsa-miR-1285-3p
- hsa-miR-661
- hsa-miR-330-5p
- hsa-let-7a-5p
- hsa-miR-5703
- hsa-miR-3184-5p
- hsa-miR-5189-5p
- hsa-miR-130a-3p
- hsa-miR-940
- hsa-miR-329-3p
- hsa-miR-4783-3p
- hsa-miR-670-5p
- hsa-miR-4690-5p
- hsa-miR-766-3p
- hsa-miR-1253
- hsa-miR-4732-3p
- hsa-miR-4497
- hsa-miR-32-5p
- hsa-miR-92a-3p
- hsa-miR-4763-3p
- hsa-miR-4486
- hsa-miR-4505
- hsa-miR-1229-3p
- hsa-miR-4295
- hsa-miR-3922-5p
- hsa-miR-939-3p
- hsa-miR-326
- hsa-miR-31-5p
- hsa-miR-5681a
- hsa-miR-125a-5p
- hsa-miR-7150
- hsa-miR-4492
- hsa-miR-4434
- hsa-miR-4793-3p
- hsa-miR-4746-5p
- hsa-miR-363-3p
- hsa-miR-4488
- hsa-miR-6860
- hsa-miR-423-5p
- hsa-miR-10a-5p
- hsa-miR-345-3p
- hsa-miR-3117-5p
- hsa-miR-219b-3p
- hsa-miR-301a-3p
- hsa-miR-8485
- hsa-miR-4312
- hsa-miR-508-5p
- hsa-miR-4768-3p
- hsa-miR-1228-5p
- hsa-miR-3187-5p
- hsa-miR-185-3p
- hsa-miR-4449
- hsa-miR-362-3p
- hsa-miR-302f
- hsa-miR-25-3p
- hsa-miR-5787
- hsa-miR-6165
- hsa-miR-378g
- hsa-miR-7703
- hsa-miR-6813-5p
- hsa-miR-3917
- hsa-miR-762
- hsa-miR-367-3p
- hsa-miR-4696
- hsa-miR-4649-5p
- hsa-miR-6779-5p
- hsa-miR-92b-3p
- hsa-miR-5589-3p
- hsa-miR-25-5p
- hsa-miR-6808-5p
- hsa-miR-6729-5p
- hsa-miR-1471
- hsa-miR-4795-5p
- hsa-miR-1827
- hsa-miR-4736
- hsa-miR-4281
- hsa-miR-6849-3p
- hsa-miR-4516
- hsa-miR-454-3p
- hsa-miR-130b-3p
- hsa-miR-193b-3p
- hsa-miR-6893-5p
